# receptor-receptor interaction (GO:0090722)

Organism: Rattus norvegicus
Source: miEAA, GO Annotations indirect mature

microRNAs (2):
- rno-miR-214-3p
- rno-miR-30e-5p
